Organism: Candida tropicalis MYA-3404
Source: Gene Ontology annotations
Aspect: biological process
Evidence codes: IEA electronic annotation

Genes annotated directly (3):
- PEX1 (AAA family ATPase peroxin 1): acts upstream of or within, IEA
- PEX5 (Pex5p): acts upstream of or within, IEA
- PEX12 (ubiquitin-protein ligase peroxin 12): acts upstream of or within, IEA

GO term: protein targeting to peroxisome
The process of directing proteins towards the peroxisome, usually using signals contained within the protein.
Identifier: GO:0006625
Synonyms: protein-peroxisome targeting
Parent terms: is a protein targeting; is a establishment of protein localization to peroxisome
